Organism: Homo sapiens
Source: Harmonizome dataset CTD Gene-Chemical Interactions
Set type: chemical
Association: gene-chemical associations by manual literature curation
Measurement: association by literature curation

Genes (7):
PGR PTGS2 ESR1 CYP11B1 CREBBP GPER1 AR

Gene list: 2,2-(2-chlorophenyl-4'-chlorophenyl)-1,1-dichloroethene
A diarylmethane that has formula C14H8Cl4. (Chemical Entities of Biological Interest Ontology, CHEBI_34211)
Link: http://ctdbase.org/detail.go?type=chem&acc=C054919
